Regulator: Kdm2b (lysine (K)-specific demethylase 2B)
Species: Mus musculus
Database: RegNetwork

Targets (19):
Bcor, Bmi1, Cbx3, Cbx8, Csnk2a1, Csnk2a2, Ctbp1, Ctbp2, H2ac25, Hoxb9, Hspa8, Kdm1a, Pcgf1, Rbbp4, Ring1, Rnf2, Skp1, Wdr5, Yaf2
